Organism: Mus musculus
Source: Alliance of Genome Resources curated wild-type expression
Aspect: anatomical structure

Genes expressed here (1):
- Cyp51 (cytochrome P450, family 51): (TS26, immunohistochemistry) PMID:30420384

Structure: ovary medulla
Identifier: EMAPA:37928
Parent terms: part of ovary
